Organism: Homo sapiens
Source: Harmonizome dataset HuGE Navigator Gene-Phenotype Associations
Set type: phenotype
Association: gene-phenotype associations by automated GWAS curation
Measurement: genetic association by text-mining

Genes (49):
CYBA, RHOC, ARHGEF6, ARHGEF10L, ARHGEF38, ARHGEF3, ITSN2, TRIO, VAV2, PREX1, ARHGAP9, AKAP13, MYO9B, KL, RAC1, CHN2, OPHN1, SOS1, PON1, NOS3, EDN1, GCCD3, VAV3, BCR, SOD2,
PLA2G7, PPARG, NGEF, ARHGAP1, ARHGEF2, ARHGEF16, ARHGAP29, ARHGEF9, ARHGAP10, DLC1, TIAM1, MCF2L, MYO9A, ARHGEF12, ARHGEF1, AR, MMP3, ARHGEF17, RHOA, ARHGAP25, PLEKHG2, RHOB, SOS2, ARHGEF15

Gene list: Angina Pectoris, Variant
